Signature: StemCell_Amundson08_138genes
Species: Homo sapiens
Database: GeneSigDB
Description: SuppTable 3. Genes significantly down-regulated in >10% of the cell lines
Tissue: Stem Cell
Study organism: Human
Platform: Custom cDNA Array
Source paper: PMID 18199535, SuppTable31

Genes (127):
EIF3E, MAD2L1, PRRC2A, H4C15, YWHAB, MARK3, CDK1, WEE1, ENG, NFIX, REST, ALDH3B2, BAZ1B, CRCP, ACVR1, GATD3, SMTN, HSPA1L, TTK, CDC42EP1, MALAT1, MXD4, FKBP8, GLI2, LPCAT3,
PTPRZ1, PLOD3, PRC1, INSIG1, KLHDC3, VCX3A, PDE4A, UBE2C, CENPA, MSX1, AURKA, KIF23, EPAS1, LMNB1, LIMK1, RGS3, SRP9, MINPP1, H2BC5, MGA, CCNF, CCNB2, H1-0, COL6A1, CENPE,
CKS2, EIF5A, PLK1, NEK2, CDC25C, NEAT1, BAK1, BUB1B, IL11, ACY1, SP4, RETSAT, RRP1, CAPZA1, LBR, BACE1, RPS6KA4, CTSD, CDC25B, CALB1, FZR1, TACC3, CCNA2, DDX21, CDKN2C,
HS3ST3A1, KIF2C, AURKB, PPP2R5A, MAN2C1, TROAP, PPP1R10, PTTG1, CPSF1, NFIC, QKI, HMMR, ERCC4, SLC26A2, BUB1, RERE, H2AX, EVI2A, KIFC1, CENPF, TNPO1, DAPK3, FJX1, GABRA6, CCNB1,
ESPL1, GADD45B, ID3, MYC, TSN, TLN1, TSPAN15, RAB33A, ATXN2L, CBX6, CAD, CACNA1H, AP1S1, CAND1, RALA, DDX17, INPPL1, GTPBP1, EIF2AK1, MAP3K7, ACVR2B, SCAP, RAB29, DNMT3B, PFKL,
THRAP3, PRRG2
